Organism: Macaca mulatta
Source: Gene Ontology annotations
Aspect: cellular component
Evidence codes: IEA electronic annotation

Genes annotated directly (1):
- DERL1 (derlin 1): part of, IEA

GO term: Derlin-1-VIMP complex
A protein complex containing, in mammals, Derlin-1 and VCP-interacting membrane protein (VIMP). The complex links the p97/VCP-containing ATPase complex with Derlin-1 during translocation of protein substrates from the endoplasmic reticulum to the cytosol for degradation by the cytosolic proteasome.
Identifier: GO:0036502
Synonyms: Derlin-1/VIMP complex
Parent terms: is a membrane protein complex; is a endoplasmic reticulum protein-containing complex; part of endoplasmic reticulum membrane
